Set: decreased body weight
Species: Homo sapiens
Database: Harmonizome dataset GWASdb SNP-Phenotype Associations
Link: http://jjwanglab.org/gwasdb/gwasdb2/gwasdb2/go_trait/HP:0004325
Set type: phenotype
Association: gene-phenotype associations by manual GWAS curation
Measurement: genetic association by data aggregation from genome-wide association and other genetic association studies

Genes (26):
PKHD1, ZBED8, CLNS1A, SYNPO2, GUCY1A2, CLASP1, GASK1A, AAMDC, KCNQ5, KRT81, CERT1, BIK, TCOF1, HSD17B3, OPALIN, ANKRD31, LVRN, IGF1R, RAI14, TTF2, CLN6, HOXA-AS3, TBC1D14, SLCO6A1, CKAP2,
CLHC1
